Organism: Homo sapiens
Source: ChEA3, Enrichr query co-occurrence library
Content: the 300 genes that most often appear with the factor in gene lists submitted for enrichment analysis

Co-occurring genes (299):
EGR1, NCOA3, LCOR, ZNF81, ATRX, EFNA2, PXDN, MBTPS2, ZBTB33, CHM, POLR1G, ATP7A, ZNF780B, CTDSP2, ZKSCAN1, BHLHE40, ZNF711, ZMAT3, ZFX, PHF6, PIK3R1, PRNP, SOS1, SLC25A30, MED12,
PDPK1, DPYSL2, CLOCK, APOOL, HECA, UHMK1, APC, RLIM, POPDC1, SLC26A2, ARHGEF6, KCNH4, ZNF674, XIAP, RPS6KA3, SLFN5, KLF12, ZNF260, DENND4A, TAB3, PRKCSH, PKN1, MAML2, JMJD1C, AURKB,
IL6ST, VPS13C, LATS1, ZBTB41, MAP4K5, DHX8, CDKL5, ZXDB, BRWD3, LRIG1, RFX3, ZKSCAN8, ZNF623, SLC39A10, ASPH, CHD2, CCND1, LNPEP, SATB1, TASOR, ARHGAP42, PTP4A3, PIKFYVE, COLEC11, XRN1,
ATM, PPARA, CDC42EP3, ZNF75D, NFAT5, TMOD2, OCRL, SNX13, AKAP11, SRCAP, CASP8AP2, TGFBR2, MOSPD2, AHR, MEF2C, ERAP1, DENND1B, CHD6, HOOK1, CELSR1, NR3C1, KNL1, UEVLD, TSC22D3, ABLIM1,
MECOM, MBNL1, SLC9A7, XK, TIMP1, ZFYVE16, ZNF585B, ZNF37A, ELK4, KMT2C, MEF2A, EFNB1, SLC16A7, RASA1, ATP13A3, BCL2, PIGU, FKTN, PCDHGA5, TIMP3, ZNF234, ZNF440, ARHGEF12, ZNF148, PIK3CA,
SMC2, THOC2, MBNL3, CHIC1, FAM199X, PBRM1, HMGCS1, ZNF175, ZNF507, CREBRF, ZNF614, ARHGAP18, GDF15, NOTCH1, CPA4, ZNF25, PIK3C2A, ZNF182, SYNE1, FEM1C, FAM13B, ZNF248, SMG1, BIRC3, LMO7,
PRKAA1, RUNX2, ZNF12, NUDT19, ZNF268, MED14, CD44, CNOT6L, ITGB1, TAF1, OGT, RAB27B, RALGPS2, ABCA1, HOOK2, MLF2, CHD9, PIGA, LGALS12, TNS3, SP4, FNDC3A, BIRC6, ZNF217, WASHC4,
BLTP1, VPS13B, PPIP5K2, TET2, CLCN3, NIN, KAT6B, MYC, KLHL24, ZNF675, FBN1, RBM12B, IRF2, HUWE1, ZFP62, ZEB1, FAM111B, ZNF91, ASPM, AP4E1, SEMA3C, TMEM168, CASK, ARID5B, TOGARAM1,
ATXN1, SLC4A7, BRWD1, ZNF92, ZNF181, DDR2, NCOA2, IKZF2, SMARCAD1, CADPS2, DMD, HCCS, PMEL, F2R, FBXO4, ERCC4, TSHZ1, NHLRC2, ZNF566, ZNF107, FANCA, SP3, THBS1, LPAR1, PSD3,
TCF12, SPIN4, MDM2, ARHGAP5, RICTOR, TRPS1, LMBRD2, BBS10, TIMP2, TNS1, EPRS1, GDNF, HIPK3, PTPN11, MTUS1, SMAD3, ZBTB38, AKR1B1, DDX3X, APPBP2, SOS2, BBX, ZBTB20, CPOX, TCF7L2,
ZNF227, ZNF189, ZNF644, DST, HHAT, CXCL10, OTUD4, NPAT, PABIR2, PUS7L, ZNF615, ZNF510, CHML, SETX, NFIA, AKAP9, KATNAL1, KAT6A, STAG2, TAF9B, IDS, NCOA7, SHPRH, AFF4, HDAC9,
DOCK9, HBEGF, VPS13A, SCML1, ZNF827, USP37, SP100, SERPINB8, MRTFA, ASH1L, PKIA, MANEA, KMT2E, ROCK2, MRTFB, UBASH3A, SVIL, ZNF630, RAB11FIP2, POLR1B, SKIL, DMXL2, PHF8, SUV39H1

Transcription factor: ZNF41 (zinc finger protein 41)
